Organism: Mus musculus
Source: miEAA, miRWalk GO mature

microRNAs (2):
mmu-miR-1a-3p, mmu-miR-124-3p

microRNA set: GO0060040 retinal bipolar neuron differentiation
